ATP
Homo sapiens, Harmonizome dataset MW Enzyme Metabolite Associations

Link: https://www.kegg.jp/entry/C00002
Set type: metabolite
Association: protein-metabolite associations from low-throughput or high-throughput metabolomics studies
Measurement: association by data aggregation

Genes (215):
NAPRT, PPIP5K1, RARS1, NMNAT3, FLAD1, DGKI, GALK1, SPHK2, NMNAT2, ST20-MTHFS, SARS1, TPK1, FARSA, ACACB, PIK3R1, ACSL6, ENPP1, RFK, RBKS, PFAS, PIK3CB, PI4KA, MAT2B, KARS1, EPRS1,
PRPS1L1, WARS2, GCK, DGUOK, NAGK, SLC27A5, CARNS1, LARS1, GCLC, PI4KB, CMPK1, HK3, KHK, GCLM, PIKFYVE, PIK3CG, PANK3, ETNK1, CHKA, PIK3CD, ACSS1, CTPS2, NMRK1, ITPKC, ADCY9,
ACSM4, DGKA, ADK, PFKM, NMNAT1, KRT17, YARS1, DARS1, DGKQ, ADCY8, PIK3C2G, ACSM1, ASS1, SPHK1, CAD, PPIP5K2, DARS2, PFKP, PIK3C2A, GUK1, GALK2, GSS, ACSL4, AK5, LARS2,
VARS1, TARS1, MTHFS, PANK2, NME2, AARS2, ACSS2, GLYCTK, DGKK, FARS2, MVK, ITPK1, TKFC, HLCS, LIG3, IPMK, CKM, CMPK2, PPCS, PIK3R2, PRPS2, DPH6, PCCB, ACSL3, ETNK2,
DGKZ, ACLY, CARS1, UCK2, NADSYN1, PARS2, NTPCR, DGKD, CHKB, DGKB, GPHN, NARS2, CKMT1B, PIK3C3, FPGS, ACACA, MTHFD1, ACSL5, ADCY4, NME4, MTHFD1L, MCCC1, ADCY3, CKMT2, UCKL1,
IPPK, MOCS3, MARS2, HARS2, AARS1, DGKH, LIG1, PIP5K1B, NARS1, HK1, NME6, NADK, ASNS, EARS2, PI4K2B, FARSB, PCCA, ACSM2A, GMPS, SEPHS2, ITPKA, MAT1A, DGKE, PANK1, ACSM2B,
CARS2, PMVK, UCK1, LIG4, PFKL, YARS2, ADCY2, MAT2A, ADCY5, NME1-NME2, MVD, PIP4K2A, WARS1, MARS1, PRPS1, TK1, HK2, GART, MMAB, GARS1, DTYMK, IP6K1, RARS2, ADCY10, PKLR,
PDXK, AK1, MCCC2, AK2, IARS1, CERK, COASY, IARS2, CPS1, NUDT5, PIK3CA, PKM, PIP5K1A, PIP5K1C, PAICS, PGK1, ACSM5, GLUL, ADCY7, FCSK, ITPKB, CTPS1, DGKG, TARS2, PIP4K2B,
DCK, ACSL1, OPLAH, PIK3C2B, CKMT1A, IP6K2, GNE, ACSS3, NME1, HARS1, SARS2, PI4K2A, ADCY1, ENTPD8, ADCY6
